Organism: Streptococcus pyogenes
Source: iModulonDB, dataset modulome
Method: independent component analysis of an RNA expression compendium
Expression variance explained: 1.48%

Member genes:
- oadA_1 (SP5448_05060): oxaloacetate decarboxylase [Energy production and conversion]
- citX (SP5448_05065): ACP synthase [Coenzyme transport and metabolism]
- citF (SP5448_05070): citrate lyase subunit alpha [Coenzyme transport and metabolism]
- citE (SP5448_05075): citrate lyase subunit beta [Carbohydrate transport and metabolism]
- citD (SP5448_05080): citrate lyase subunit gamma [Energy production and conversion]
- SP5448_05085: membrane protein [Function unknown]
- oadB (SP5448_05090): glutaconyl-CoA decarboxylase subunit beta [Energy production and conversion]
- gcdC_1 (SP5448_05095): acetyl-CoA carboxylase [Lipid transport and metabolism]
- SP5448_05100: hypothetical protein [Function unknown]
- citM (SP5448_05105): citrate transporter [Energy production and conversion]
- gcdB (SP5448_05120): glutaconyl-CoA decarboxylase subunit beta [Energy production and conversion]
- gcdC_2 (SP5448_05125): methylmalonyl-CoA decarboxylase [Lipid transport and metabolism]
- SP5448_05130: membrane protein [Function unknown]
- oadA_2 (SP5448_05135): oxaloacetate decarboxylase [Energy production and conversion]

iModulon: Unc_4 iModulon
Category: Uncharacterized
